# PMC10025542-DataSheet1.CSV--DEG AND Suppressor Gene NOT Driver Gene NOT Marker Gene NOT Unclassified Gene NR4A2

Organism: Homo sapiens
Source: Enrichr library Rummagene transcription factors
Set type: gene sets mined from supplementary tables of open-access papers
Resource: https://rummagene.com/

Genes (10):
- BMAL1 (basic helix-loop-helix ARNT like 1)
- CDKN1A (cyclin dependent kinase inhibitor 1A)
- GCH1 (GTP cyclohydrolase 1)
- JUN (Jun proto-oncogene, AP-1 transcription factor subunit)
- KIF20A (kinesin family member 20A)
- NCOA3 (nuclear receptor coactivator 3)
- NR4A1 (nuclear receptor subfamily 4 group A member 1)
- PDK4 (pyruvate dehydrogenase kinase 4)
- PLIN2 (perilipin 2)
- ZFP36 (ZFP36 zinc finger CCCH-type)

Study: PMC10025542
